Organism: Drosophila melanogaster
Source: FlyEnrichr library GO Biological Process GeneRIF Predicted zscore
Set type: genes predicted for the term from their co-expression with genes already linked to it

Genes (77):
- Tl (Toll)
- polybromo (polybromo)
- H (Hairless)
- asp (abnormal spindle)
- rig (rigor mortis)
- CycE (Cyclin E)
- Sfmbt (Scm-related gene containing four mbt domains)
- lola (longitudinals lacking)
- stc (shuttle craft)
- SoYb (Sister of Yb)
- ebi (ebi)
- hb (hunchback)
- del (deadlock)
- dco (discs overgrown)
- Tao (Tao)
- Top2 (Topoisomerase 2)
- Rox8 (Rox8)
- Tudor-SN (Tudor staphylococcal nuclease)
- lok (loki)
- Kdm5 (Lysine demethylase 5)
- hop (hopscotch)
- Cenp-C (Centromeric protein-C)
- Top1 (Topoisomerase 1)
- CycA (Cyclin A)
- Mgtor (Megator)
- ovo (ovo)
- Ranbp21 (Ranbp21)
- hang (hangover)
- Set8 (SET domain containing 8)
- tral (trailer hitch)
- otu (ovarian tumor)
- SuUR (Suppressor of Under-Replication)
- ADD1 (ADD domain-containing protein 1)
- raptor (raptor)
- Mcm10 (Minichromosome maintenance 10)
- fs(1)N (female sterile (1) Nasrat)
- Nop60B (Nucleolar protein at 60B)
- Girdin (girdin)
- retn (retained)
- woc (without children)
- Chd1 (Chromodomain-helicase-DNA-binding protein 1)
- msl-1 (male-specific lethal 1)
- Nup358 (Nucleoporin 358kD)
- chif (chiffon)
- spn-E (spindle E)
- drosha (drosha)
- E(bx) (Enhancer of bithorax)
- mod(mdg4) (modifier of mdg4)
- stwl (stonewall)
- ago (archipelago)
- smg (smaug)
- yem (yemanuclein)
- mnb (minibrain)
- Mi-2 (Mi-2)
- srl (spargel)
- spd-2 (spindle defective 2)
- gwl (greatwall)
- Nup153 (Nucleoporin 153kD)
- mbt (mushroom bodies tiny)
- msk (moleskin)
- Grip84 (Gamma-tubulin ring protein 84)
- nito (spenito)
- Blm (Bloom syndrome helicase)
- Jarid2 (Jumonji, AT rich interactive domain 2)
- dom (domino)
- dup (double parked)
- mu2 (mutator 2)
- tor (torso)
- Pcl (Polycomblike)
- bin3 (bicoid-interacting protein 3)
- Capr (Caprin)
- elg1 (enhanced level of genomic instability 1)
- ssp2 (short spindle 2)
- G9a (G9a)
- slpr (slipper)
- Cul1 (Cullin 1)
- pea (peanuts)

Gene set: RNA methylation (GO:0001510)
